# Abnormal Hair Quantity

Organism: Homo sapiens
Source: Harmonizome dataset DisGeNET Gene-Disease Associations
Set type: disease
Association: gene-disease associations curated from genetic association studies
Measurement: genetic association by data aggregation from genome-wide association and other genetic association studies

An abnormal amount of hair. (Human Phenotype Ontology, HP_0011362)

Genes (29):
A2ML1, ASL, BRAF, CDH1, CTNND1, DLX3, DMPK, DYNC2LI1, EVC, EVC2, FOXE1, GLI1, HPGD, KAT6B, KRAS, LZTR1, MRAS, NBN, NRAS, PEX1, PEX6, PTPN11, RAF1, RASA2, RIT1,
RRAS, SLCO2A1, SOS1, SOS2

Link: https://www.disgenet.org/browser/0/1/0/C4023397
